# ZBED3 (zinc finger BED-type containing 3)

Organism: Homo sapiens
Source: ChEA3 tissue library, upper GI
Content: genes co-expressed with the factor in samples of this tissue

Co-expressed genes (300):
ZIC1, PRRG1, RPL30P5, OR10A5, CYCSP52, CTB-47B11.1, VPS26BP1, TAF7L, RPL21P4, CORIN, RP11-3B12.4, HMGB1P9, RBM46, SP5, SFRP2, RPL39P28, APCDD1, ZNF878, TAC4, PRICKLE1, AC159540.14, BORCS8-MEF2B, PARK7, WNT11, FOXD1,
DLG4, ATPAF2, KIAA1755, SHLD2P1, GSTT1, ARGFXP2, MTERF4, EOLA1, NACAP8, RP11-307N16.6, KCTD8, RP11-347J14.4, TRIM68, LRRC73, EGFL6, RPL24P2, TAF13, SLC7A3, RPL31P2, HOXA3, RPL5P28, ARL6IP6, GFRAL, ZC3H7A, LTBP4,
RP11-193E15.4, SALL1, AC005363.9, KCNE5, ZNF684, HOXA4, CTSW, FBXO8, COL21A1, AC079753.4, MRGBP, KRABD5, NUDT16L2P, ZNF583, ZFP91-CNTF, KCNMB4, CCER2, FOXL1, RPL26P3, CBARP, RP11-494K3.2, CTC-479C5.12, ZNF701, RERG, ANAPC1P1,
AGAP12P, ZNF503, PRRT3, NGFR, CCDC175, CDC26, SHISA6, OVCH2, AC008155.1, AC002429.5, OR7E12P, AC027612.6, HIGD2A, MUCL1, ADAMTS10, CRYAB, CH17-472G23.2, POM121L1P, TBCA, SAMD5, RPL18AP2, RP11-244E17.1, SNHG33, RP11-288H12.3, C16orf95,
NPC1L1, TSLIG2, TMEM98, RPL26P34, TBC1D12, COPS8, ANO5, HHIP, SHFL, SULF1, PCDHB7, ASGR1, GLIS1, RP11-158N24.1, UBXN1, FABP5P11, RPL10P1, RP11-64C12.3, LRRD1, TWIST1, IGF2, C2CD4A, TCF7L2, RP11-445N18.3, OR7E5P,
RP11-177C12.4, SLC35A3, SUB1, NAPEPLD, GPIHBP1, EHMT2, RP5-1198O20.5, TIMM23B, LRRC37BP1, ZFTRAF1, PRTG, RPS10, TFR2, GTF2H2B, KARS1P1, CCDC8, DGCR5, RPS9P1, ATP5MC2P3, FAM180A, ANKLE1, PTH1R, CTC-308K20.4, SYF2, HAPLN1,
LDHBP2, ZNF337, UBL5, EOLA2, TMEM258, RPL5P23, HNRNPA1L3, RRP8, AKNAD1, EMILIN1, DEK, RP11-210N13.1, NBPF8, SH2D6, CHD6, CTD-3131K8.1, CTD-3214H19.12, NTRK3, MXRA8, HNRNPA1P14, ARHGAP6, NPAS3, TBX2, NR2F1, CTD-2207L17.1,
RP11-1396O13.1, RP11-291L22.9, PKNOX2, RP11-115N12.1, DTWD1, CLSPN, SPRY2, ABHD15, SNAI2, RBFOX2, RP11-359H18.2, RP11-713C19.2, LITAF, PCNP, ATF7IP2, STOML1, RP1-292B18.1, SYP, PTBP2, TATDN1P1, RP3-507I15.1, PDCL3P6, MAGEB3, ULK4P3, RP11-208P4.1,
RP11-613M5.2, LL22NC03-80A10.6, PCDHB3, RP11-798K23.5, MRPS18A, MC1R, TSHZ3, ADAMTS14, TMEM168, GNG10, ZNF34, RPL5P31, CENPS-CORT, RP11-134K1.2, CIRSR, RPL21P111, ZNF831, WFDC1, P2RX7, RPS4XP11, PTPN9, B3GALNT1P1, ORAI3, ZCCHC18, CASP8AP2,
GRM5, RP11-445P17.5, LEPROT, AC073072.7, RP11-381O7.3, ACYP2, EHHADH, RP11-640N20.6, POLK, PLA2G5, PFN1P2, PTPN2, SC22CB-1E7.1, CHRNB1, CTC-458A3.1, TGFB3, MIER2, AC145212.1, RP11-558O12.1, PSMB10, NREP, MYH1, GSTZ1, PSG5, MRGPRX3,
R3HDM2P2, FAUP1, RPL41P2, CTD-2649C14.1, RP11-177B4.1, RP11-506B6.7, UBE2F-SCLY, NANP, DOK5, QPRT, CRISPLD1, GAPDHP74, ATAD1, PWP1, CTD-2287O16.1, SERPINE2, FAM9C, C12orf75, AKTIP, GPR55, RCCD1, BMS1P4, SLCO1A2, MATN1, COMMD6,
ZFP2, SUMO2, MYOM3, MLH3, RAP1B, ZNF571, SF3B6, MCMDC2, NPTXR, ROCK1, MGMT, RPL7P37, FZD7, CHCHD5, AZIN2, ZNF404, CARD19, YAE1, MISFA, GTF2IP11, NKAIN4, DVL2, RFC5, ZNF660, ARL11
